Kinase: CLK3 (CDC like kinase 3)
Organism: Homo sapiens
Source: KEA3, prePPI library
Content: binding partners predicted by PrePPI

Interacting proteins (414):
ABI1 ABI3 ABL1 ABL2 ACVR1B ACVR1C AKT1 AKT2 AKT3 ALK AMHR2 APP ARAF ATM AURKA BCLAF1 BLK BMPR2 BMX BRAF BTK BUB1 BUD13 CABLES2 CAD
CAMK1 CAMK1D CAMK2A CAMK2B CAMK2G CAMKK1 CAMKK2 CAMTA2 CAV1 CCNA1 CCNB1 CCND1 CCND2 CCND3 CCNF CCNG1 CD44 CD6 CD74 CD81 CDC37 CDC42BPB CDC42BPG CDK1 CDK11A
CDK11B CDK12 CDK13 CDK14 CDK15 CDK16 CDK18 CDK2 CDK20 CDK4 CDK5 CDK5R1 CDK6 CDK9 CDKL5 CHEK1 CHEK2 CHUK CLK1 CLK2 CLK3 CLK4 CNPPD1 CREBBP CSK
CSNK1A1 CSNK1D CSNK1E CSNK1G2 CSNK1G3 CSNK2A1 CSNK2A2 CSNK2A3 CUL2 CUL3 CWC25 DAPK1 DAPK2 DAPK3 DDR1 DDR2 DSTYK DYRK1A DYRK1B DYRK2 DYRK3 DYRK4 EED EGFR EIF2AK1
EIF2AK2 EIF2AK3 EIF2S1 ELAVL1 EP300 EPHA10 EPHB2 ERBB2 ERBB4 ERN1 ERN2 ESYT2 EWSR1 FER FES FGFR2 FGFR4 FGR FKBP5 FLT1 FLT3 FOXP3 FRK FYN GPATCH8
GRB2 GRK1 GRK2 GRK5 GRK6 GRK7 GSK3A GSK3B HCK HCLS1 HDAC1 HDAC6 HIPK3 HNRNPC HOXB6 HOXB7 HSP90AA1 HSP90AB1 IGF1R IKBKB IL12RB1 IL6ST ILK INPP5K INSR
INSRR IRAK1 IRAK3 ITGA5 ITGB2 ITGB3 ITK IWS1 JAK1 JAK2 JAK3 JUN KALRN KAT6A KIT KPNA1 KPNA2 KPNB1 KRTAP10-3 KSR1 KSR2 LARP1 LATS1 LATS2 LBR
LCK LIMK1 LMTK1 LMTK2 LMTK3 LRRC1 LRRK1 LRRK2 LTK LUC7L LUC7L2 LYN MAD2L1 MADD MAP2K1 MAP2K3 MAP2K6 MAP2K7 MAP3K1 MAP3K10 MAP3K11 MAP3K12 MAP3K13 MAP3K2 MAP3K20
MAP3K21 MAP3K3 MAP3K4 MAP3K5 MAP3K7 MAP3K8 MAP3K9 MAP4K1 MAP4K2 MAP4K3 MAP4K5 MAPK1 MAPK10 MAPK14 MAPK15 MAPK3 MAPK4 MAPK6 MAPK7 MAPK8 MAPK9 MAPKAPK2 MAPKAPK3 MAPKAPK5 MARK2
MARK3 MAST2 MAST3 MAST4 MATK MEX3B MIF MKNK1 MKNK2 MMS19 MOV10 MRE11 MTOR MYO3A NBN NCOR1 NEDD4 NEK2 NEK3 NEK9 NF2 NLK NOTCH1 NRBP1 NTRK3
OAS2 OXSR1 PABPC1 PABPC1L PABPC4 PAK1 PAK2 PDGFB PDGFRA PDGFRB PDPK1 PHKG1 PHKG2 PIM1 PKN1 PKN3 PLK1 PLK2 PLK3 PLS3 PPFIA4 PPP1CA PPP1CB PPP1CC PPP2CA
PPP2R1A PPP4C PRKAA1 PRKAB1 PRKACA PRKACB PRKAR1B PRKCA PRKCB PRKCD PRKCE PRKCQ PRKCZ PRKD1 PRKD2 PRMT1 PRMT5 PRP4K PSME3 PSME3IP1 PTK2 PTK2B RAD23B RAD51 RAF1
RBBP6 RBM10 RBM27 RBM39 RBM42 RBMX RBMY1A1 RBMY1F RIPK1 RIPK2 RNF111 ROCK1 RPS6KA1 RPS6KA2 RPS6KA5 RPS6KB1 RPS6KB2 RPS6KC1 RSRP1 RYK SCRIB SDCBP SFN SGK1 SGK3
SIK1 SIK3 SIN3A SIRT1 SKP1 SLAMF7 SLK SMG5 SNIP1 SOCS1 SRC SRPK1 SRPK2 SRRM2 SRSF1 SRSF11 SRSF7 SRSF8 SRSF9 STAT1 STAT5A STK11 STK17B STK25 STK26
STK3 STK32C STK33 STK38 STK4 SUMO1 SUMO3 SUV39H1 SYK TAF1 TAOK1 TAOK2 TAOK3 TBCK TEC TERF1 TERF2 TESK2 TEX14 TGFBR1 TGFBR2 THRAP3 TINF2 TLK2 TNIK
TNK1 TNK2 TNPO3 TP53 TRA2A TRA2B TRAF2 TRAF6 TRIB1 TRIB3 TRIM28 TRPM7 TSSK4 TTBK1 TTBK2 TYK2 UBE2I UHMK1 ULK1 USP11 USP7 USP9X VCP VEGFA VEGFB
VRK1 VRK2 VRK3 VTN XPO5 YES1 YWHAB YWHAE YWHAG YWHAH YWHAQ YWHAZ ZAP70 ZNF263
